Organism: Homo sapiens
Source: Harmonizome dataset Reactome Pathways 2024
Set type: pathway
Association: protein-pathway associations from curated pathways
Measurement: association by literature curation

Genes (58):
- AAAS (aladin WD repeat nucleoporin)
- CLP1 (cleavage factor polyribonucleotide kinase subunit 1)
- CPSF1 (cleavage and polyadenylation specific factor 1)
- CPSF4 (cleavage and polyadenylation specific factor 4)
- CSTF2 (cleavage stimulation factor subunit 2)
- DDX1 (DEAD-box helicase 1)
- ELAC2 (elaC ribonuclease Z 2)
- NDC1 (NDC1 transmembrane nucleoporin)
- NUP107 (nucleoporin 107)
- NUP133 (nucleoporin 133)
- NUP153 (nucleoporin 153)
- NUP155 (nucleoporin 155)
- NUP160 (nucleoporin 160)
- NUP188 (nucleoporin 188)
- NUP205 (nucleoporin 205)
- NUP210 (nucleoporin 210)
- NUP214 (nucleoporin 214)
- NUP35 (nucleoporin 35)
- NUP37 (nucleoporin 37)
- NUP42 (nucleoporin 42)
- NUP43 (nucleoporin 43)
- NUP50 (nucleoporin 50)
- NUP54 (nucleoporin 54)
- NUP58 (nucleoporin 58)
- NUP62 (nucleoporin 62)
- NUP85 (nucleoporin 85)
- NUP88 (nucleoporin 88)
- NUP93 (nucleoporin 93)
- NUP98 (nucleoporin 98 and 96 precursor)
- POM121 (POM121 transmembrane nucleoporin)
- POM121C (POM121 transmembrane nucleoporin C)
- POP1 (POP1 ribonuclease P/MRP subunit)
- POP4 (POP4 ribonuclease P/MRP subunit)
- POP5 (POP5 ribonuclease P/MRP subunit)
- POP7 (POP7 ribonuclease P/MRP subunit)
- RAE1 (ribonucleic acid export 1)
- RAN (RAN, member RAS oncogene family)
- RANBP2 (RAN binding protein 2)
- RPP14 (ribonuclease P/MRP subunit p14)
- RPP21 (ribonuclease P subunit p21)
- RPP25 (ribonuclease P/MRP subunit p25)
- RPP30 (ribonuclease P/MRP subunit p30)
- RPP38 (ribonuclease P/MRP subunit p38)
- RPP40 (ribonuclease P/MRP subunit p40)
- RTCB (RNA 2',3'-cyclic phosphate and 5'-OH ligase)
- RTRAF (RNA transcription, translation and transport factor)
- SEC13 (SEC13 homolog, nuclear pore and COPII component)
- SEH1L (SEH1 like nucleoporin)
- TPR (translocated promoter region, nuclear basket protein)
- TRNT1 (tRNA nucleotidyl transferase 1)
- TSEN15 (tRNA splicing endonuclease subunit 15)
- TSEN2 (tRNA splicing endonuclease subunit 2)
- TSEN34 (tRNA splicing endonuclease subunit 34)
- TSEN54 (tRNA splicing endonuclease subunit 54)
- TSLIG1 (tRNA splicing ligase complex subunit 1)
- TSLIG2 (tRNA splicing ligase complex subunit 2)
- TSLIG3B (tRNA splicing ligase complex subunit 3B)
- XPOT (exportin for tRNA)

Gene list: tRNA processing in the nucleus
Link: https://reactome.org/PathwayBrowser/#/R-HSA-6784531
